Set: cell component morphology variant
Species: Caenorhabditis elegans
Database: WormEnrichr library Phenotype AutoRIF
Set type: genes linked to the term through PubMed papers that mention both

Genes (26):
- aex-3 (MAP kinase-activating death domain protein)
- C56E6.2 (Ras-related protein Rab-21)
- cpar-1 (Histone H3-like centromeric protein cpar-1)
- dpy-23 (AP-2 complex subunit mu)
- epi-1 (Laminin-like protein epi-1)
- F46C5.9 (WD_REPEATS_REGION domain-containing protein)
- hcp-3 (Histone H3-like centromeric protein hcp-3)
- him-10 (Kinetochore protein Nuf2 homolog)
- hpl-1 (Chromobox protein homolog hpl-1)
- hpl-2 (Chromobox protein homolog hpl-2)
- htas-1 (Histone H2A)
- htz-1 (Histone H2A.V)
- knl-1 (Outer kinetochore KNL1 complex subunit knl-1)
- mak-2 (MAP kinase-activated protein kinase mak-2)
- mec-12 (Detyrosinated tubulin alpha-3 chain)
- mec-7 (Tubulin beta-1 chain)
- pmk-3 (Mitogen-activated protein kinase pmk-3;mitogen-activated protein kinase)
- rabx-5 (Rab5 GDP/GTP exchange factor)
- rme-6 (Receptor-mediated endocytosis protein 6)
- rpm-1 (E3 ubiquitin-protein ligase rpm-1)
- sep-1 (Separin homolog sep-1)
- ubh-1 (Ubiquitin carboxyl-terminal hydrolase)
- unc-33 (Amidohydrolase-related domain-containing protein;Protein unc-33)
- unc-44 (AO66 ankyrin;Ankyrin-2;Trans-sialidase;UNC-44;ZU5 domain-containing protein)
- unc-52 (Basement membrane proteoglycan;Basement membrane-specific heparan sulfate proteoglycan core protein;Ig-like domain-containing protein)
- usp-46 (Ubiquitin carboxyl-terminal hydrolase 46)
